# resistance to chemicals: decreased (manganese(II) chloride)

Organism: Saccharomyces cerevisiae S288C
Source: Saccharomyces Genome Database phenotype annotations

Genes whose perturbation gives this phenotype (8):
- CAT5 (putative monooxygenase CAT5): null, homozygous diploid, systematic mutation set PMID:24360837
- CNA1 (calcineurin catalytic subunit A): null, classical genetics PMID:17386265
- FAB1 (1-phosphatidylinositol-3-phosphate 5-kinase): null, homozygous diploid, systematic mutation set PMID:24360837
- HUR1 (Hur1p): null, heterozygous diploid, systematic mutation set PMID:24360837; null, homozygous diploid, systematic mutation set PMID:24360837
- NAT3 (peptide alpha-N-acetyltransferase complex B subunit NAT3): null, homozygous diploid, systematic mutation set PMID:24360837
- PMR1 (Ca(2+)/Mn(2+)-transporting P-type ATPase PMR1): null, heterozygous diploid, systematic mutation set PMID:24360837; null, homozygous diploid, systematic mutation set PMID:24360837
- VCX1 (Vcx1p): null, classical genetics PMID:8668190
- VMA8 (H(+)-transporting V1 sector ATPase subunit D): null, homozygous diploid, systematic mutation set PMID:24360837

Parent terms: is a resistance to chemicals: decreased
